Disease: chronic fatigue syndrome
Species: Mus musculus
Database: Alliance of Genome Resources disease annotations
Description: A syndrome that involves prolonged and severe tiredness or weariness that is unrelated to exertion, is not relieved by rest and for a minimum of six months and is not directly caused by other conditions.
Identifier: DOID:8544
Synonyms: CFS; chronic fatigue and immune dysfunction syndrome; Chronic Fatigue Disorder; chronic fatigue disorders; Chronic Fatigue Fibromyalgia Syndrome; chronic fatigue-fibromyalgia syndromes
Parent terms: is a muscular disease; is a syndrome; is a neuromuscular disease; is a encephalomyelitis; is a viral infectious disease
Evidence codes: IEA electronic annotation

Associated genes (16):
- Ccl24 (C-C motif chemokine ligand 24): marker via orthology, IEA based on CCL24 (Hsa)
- Cd28 (CD28 antigen): marker via orthology, IEA based on CD28 (Hsa)
- Cx3cl1 (C-X3-C motif chemokine ligand 1): marker via orthology, IEA based on CX3CL1 (Hsa)
- Cxcl9 (C-X-C motif chemokine ligand 9): marker via orthology, IEA based on CXCL9 (Hsa)
- Disc1 (disrupted in schizophrenia 1): implicated via orthology, IEA based on DISC1 (Hsa)
- H2-Aa (histocompatibility 2, class II antigen A, alpha): implicated via orthology, IEA based on HLA-DQA1 (Hsa)
- Il16 (interleukin 16): marker via orthology, IEA based on IL16 (Hsa)
- Kir3dl1 (killer cell immunoglobulin-like receptor, three domains, long cytoplasmic tail, 1): implicated via orthology, IEA based on KIR3DS1 (Hsa)
- Kir3dl2 (killer cell immunoglobulin-like receptor, three domains, long cytoplasmic tail, 2): implicated via orthology, IEA based on KIR3DS1 (Hsa)
- Prf1 (perforin 1 (pore forming protein)): marker via orthology, IEA based on PRF1 (Hsa)
- Ren1 (renin 1 structural): marker via orthology, IEA based on REN (Hsa)
- Ren2 (renin 2 tandem duplication of Ren1): marker via orthology, IEA based on REN (Hsa)
- Serpinf1 (serine (or cysteine) peptidase inhibitor, clade F, member 1): marker via orthology, IEA based on SERPINF1 (Hsa)
- Slc6a4 (solute carrier family 6 (neurotransmitter transporter, serotonin), member 4): marker via orthology, IEA based on SLC6A4 (Hsa) | implicated via orthology, IEA based on SLC6A4 (Hsa)
- Trpc6 (transient receptor potential cation channel, subfamily C, member 6): implicated via orthology, IEA based on TRPC6 (Hsa)
- Vegfa (vascular endothelial growth factor A): marker via orthology, IEA based on VEGFA (Hsa)
